Organism: Homo sapiens
Source: ChEA3 tissue library, osteoblast
Content: genes co-expressed with the factor in samples of this tissue

Co-expressed genes (300):
ABC7-481722F1.1 AC004006.2 AC005626.3 AC007568.1 AC010518.3 AC011233.2 AC011515.2 AC012497.2 AC068831.12 AC073143.1 AC079776.6 AC092646.1 AC093698.4 AC103563.7 AC104843.4 AC105443.2 AC113618.2 AC114755.2 AC130464.1 AC134915.1 AC144838.3 ACTR3BP3 ADAM6 AF003529.2 AF146191.8
AF238378.7 AFM AGGF1P7 AL133247.3 AL591704.9 AP000350.7 AP000351.4 AP000563.2 AP000641.1 AP000648.6 APOBEC1 ARL2BPP7 ATP5MC1P1 ACNATP BIRC8 BMI1P1 BNIP3P31 BTF3P15 C1QBPP1 C1QL1P1 CABP2 CARTPT CATSPER4 CCT4P1 CEACAM4
CEACAMP3 CH17-118O6.4 CH17-223I5.1 CHEK2P3 CLEC6A CLRN2 CMB9-14B22.1 CNOT7P2 CT45A2 CT45A8 CTA-150C2.20 CTB-23I7.2 CTB-31C7.3 CTBP2P1 CTC-360J11.6 CTC-447K7.1 CTC-457E21.7 CTC-499B15.1 CTD-2014N11.2 CTD-2017D15.1 CTD-2151A2.3 CTD-2267G17.2 CTD-2343P13.1 CTD-2355J17.2 CTHRC1P1
CUL4AP1 CYCSP44 CYP2AC1P CYP4F10P DEFA4 DEFB121 DUX4L8 EIF5P2 ELK2AP ELL2P2 ELL2P3 EXOGP1 FABP3P2 FAM166AP7 FCF1P6 FGF3 FGFR3P5 FTH1P14 FXYD6P2 GAPDHP26 GEMIN8P2 GHC-1077H7.2 GP9 MAS1LP2 GS1-164F24.1
GS1-388B5.6 GS1-466O4.2 GU182343.1 GU182353.1 GZMOP HBBP1 HIGD1AP10 HIGD1AP15 HINT2P1 H2BC1 H2BC2P HMGB1P15 HMGB1P32 HMGB3P19 HMGN2P21 HNRNPMP2 HOMER2P2 HSPA8P17 HSPE1P24 IFNL2 IGHEP1 IGHV1-24 IGHV3-13 IGHV3-20 IGHV3-33-2
IGHV3-36 IGHV3-53 IGHV3-71 IGHV4-4 IGHV4-61 IGHV7-27 IGHVII-1-1 IGHVII-33-1 IGHVII-44-2 IGHVII-60-1 IGHVIII-2-1 IGHVIII-25-1 IGHVIII-67-3 IGKV1D-16 IGKV1D-32 IGKV1OR2-118 IGKV2-18 IGKV2-19 IGKV2-30 IGKV2-38 IGKV2D-29 IGKV2OR2-2 IGKV2OR2-7 IGKV2OR2-7D IGKV2OR2-8
IGKV3-31 IGKV3D-11 IGKV3D-25 IGKV3OR2-5 IGKV5-2 IGKV6D-41 IGLJ5 IGLV1-40 IGLV2-11 IGLV3-13 IGLV3-24 IGLV3-30 IGLV3-31 IGLV7-35 IGLV7-43 JKAMPP1 KB-1247B1.1 KB-288A10.17 KRT128P KRT8P30 KRT8P37 KRTAP10-13P KRTAP21-3 KRTAP24-1 KRTAP3-4P
KRTAP5-14P KRTAP6-3 KRTAP9-2 KSR1P1 LARP7P4 LCE1A LIPT1P1 LL0XNC01-177E8.2 LL22NC03-23C6.15 LL22NC03-48A11.14 LSM6P2 LY6G6F LYPLA1P1 LYZL4 MAGEB16 MAGEB5 MARK2P13 MAS1L MBD3L1 MED15P3 MED28P8 MTCO1P17 MTCO2P29 MTCO2P5 MTND2P23
MTND3P9 NEFMP1 NIP7P1 NIPA2P2 NPBWR2 NUP58P1 OBP2B OR10AK1P OR10D4P OR10H4 OR10S1 OR11K2P OR12D1 OR13C8 OR13K1P OR1D5 OR1S1 OR2B4P OR2G1P OR2H1 OR2H5P OR2L8 OR3A4P OR4A46P OR4C1P
OR4C9P OR4E2 OR4K16P OR51A9P OR51F3P OR52J1P OR52N5 OR5AN1 OR5AR1 OR5G4P OR5M14P OR5T2 OR6C3 OR6C6 OR6C68 OR6C71P OR6K2 OR6M3P OR6P1 OR7E10P OR7E140P OR7G2 OR8C1P OR8H1 OR8I4P
OR9G2P OR9G3P OR9I1 OR9K1P OR9R1P PABPC1L2B PCNAP4 PEBP1P3 PGBD4P6 PGLYRP3 PHOX2B PIGCP2 PLA2G12AP2 POLR2LP1 PRAMEF32P PRAMEF5 PRM2 PSMB7P1 PTCD2P1 PYY3 RAB28P2 RAC1P7 RAET1M RBM43P1 RD3L
RNASE12 RP1-106C24.1 RP1-127L4.10 RP1-13D10.5 RP1-154J13.3 RP1-203C2.4 RP1-20I3.3 RP1-215K18.4 RP1-232L24.5 RP1-253B10.2 RP1-276J11.3 RP1-298M8.1 RP1-85D24.2 RP11-101E19.8 RP11-1082I11.2 RP11-1109M24.15 RP11-1118M6.2 RP11-1137G4.4 RP11-118M12.2 RP11-124D2.1 RP11-1267H10.3 RP11-12D5.2 RP11-1315F8.2 RP11-1325J9.1 RP11-133L14.2

Transcription factor: FOXR2 (forkhead box R2)
